# carnitine O-palmitoyltransferase activity

Organism: Bos taurus
Source: Gene Ontology annotations
Aspect: molecular function
Evidence codes: IBA biological aspect of ancestor; IEA electronic annotation; ISS sequence or structural similarity

Catalysis of the reaction: palmitoyl-CoA + L-carnitine = CoA + L-palmitoylcarnitine.

Genes annotated directly (3):
- CPT2 (carnitine palmitoyltransferase 2): enables, IEA; IBA; ISS
- CPT1B (carnitine palmitoyltransferase 1B): enables, IEA; ISS; IBA
- CPT1A (carnitine palmitoyltransferase 1A): enables, IEA

Identifier: GO:0004095
Parent terms: is a carnitine O-acyltransferase activity; is a O-palmitoyltransferase activity
